Organism: Rattus norvegicus
Source: Rat Genome Database disease ontology annotations
Evidence codes: IEP expression pattern; ISO sequence orthology

Genes annotated directly (2):
- Igf1 (insulin-like growth factor 1): IEP PMID:16111879
- Dhfr (dihydrofolate reductase): ISO from CTD PMID:21310277

Further genes annotated to more specific terms (1):
Slc46a1

Disease: folic acid deficiency anemia
A nutritional deficiency disease that is characterized by a decrease in red blood cells due to lack of folate, has material basis in insufficient folic acid in diet, hemolytic anemia, alcoholism, and/or certain medicines.
Identifier: DOID:14026
Synonyms: folate-deficiency anaemia; folate-deficiency anemia; folate-deficient megaloblastic anaemia; folic acid deficiencies; folic acid deficiency; folic acid deficiency anaemia
Parent terms: is a anemia; is a Vitamin B Deficiency
Child terms with annotated genes: hereditary folate malabsorption (1)
